Relations of Homo sapiens ESYT2 in curated interaction databases, through Pathway Commons

ESYT2 interacts with ADARB1 (BioGRID) [PMID 32433965]; AGO2 (BioGRID) [PMID 32414810]; ANKRD22 (BioGRID) [PMID 33961781]; ANLN (BioGRID) [PMID 31586073]; APOM (BioGRID) [PMID 33961781]; ARF6 (BioGRID) [PMID 34079125]; ARHGAP24 (BioGRID) [PMID 36168627]; ARL6IP1 (BioGRID) [PMID 35271311]; ARL6IP6 (BioGRID) [PMID 33961781]; ATG2A (IntAct) [PMID 31412244]; ATL3 (BioGRID) [PMID 35271311]; ATP2A1 (BioGRID) [PMID 34079125]; ATP2B2 (BioGRID) [PMID 33961781]; ATP6AP2 (IntAct/BioGRID) [PMID 26496610]; AXL (BioGRID) [PMID 35022314]; B2M (IntAct) [PMID 28169297]; B3GAT1 (BioGRID) [PMID 34079125]; BCAP31 (BioGRID) [PMID 34079125]; BET1 (IntAct/BioGRID) [PMID 29568061]; C11orf52 (BioGRID) [PMID 34079125]; C9orf78 (BioGRID) [PMID 35241646]; CAMKK2 (IntAct/BioGRID) [PMID 20562859]; CANX (IntAct/BioGRID) [PMID 29568061]; CAV1 (BioGRID) [PMID 34079125]; CCDC47 (BioGRID) [PMID 35271311].
ESYT2 interacts with CCNF (BioGRID) [PMID 36114006]; CDC42 (BioGRID) [PMID 31871319]; CDH1 (BioGRID) [PMID 25468996]; CFTR (IntAct/BioGRID) [PMID 26618866, 29924966, 31324722, 36012204]; CHRNA1 (BioGRID) [PMID 33961781]; CKAP4 (BioGRID) [PMID 34079125]; CLEC16A (BioGRID) [PMID 36538041]; CLEC2D (BioGRID) [PMID 33961781]; CLEC4E (BioGRID) [PMID 33961781]; CLN3 (IntAct/BioGRID) [PMID 20562859]; CLUAP1 (BioGRID) [PMID 29615496]; CNPY3 (BioGRID) [PMID 36966971]; COPA (BioGRID) [PMID 35271311]; COPB2 (BioGRID) [PMID 35271311]; COPE (BioGRID) [PMID 35271311]; COQ8A (IntAct/BioGRID) [PMID 32707033]; COX4I1 (BioGRID) [PMID 34079125]; COX8A (BioGRID) [PMID 34079125]; CTDP1 (IntAct/BioGRID) [PMID 31240132]; CTDSPL (IntAct/BioGRID) [PMID 27880917]; CUL3 (BioGRID) [PMID 35563538]; CXADR (BioGRID) [PMID 34079125]; DERL1 (IntAct/BioGRID) [PMID 22119785, 34079125]; DIRAS3 (BioGRID) [PMID 34079125]; DNAJC1 (BioGRID) [PMID 33957083].
ESYT2 interacts with DNAJC14 (BioGRID) [PMID 33957083]; DNAJC25 (BioGRID) [PMID 33957083]; DNAJC5 (BioGRID) [PMID 33957083]; DPP4 (BioGRID) [PMID 34709727]; DUSP7 (BioGRID) [PMID 28675297]; EBAG9 (BioGRID) [PMID 34079125]; ECT2 (BioGRID) [PMID 22990118]; ELL2 (IntAct/BioGRID) [PMID 26496610]; ELOVL5 (BioGRID) [PMID 34079125]; EMD (BioGRID) [PMID 34079125]; EP300 (BioGRID) [PMID 33742100]; ERGIC2 (BioGRID) [PMID 34079125]; ESR1 (IntAct/BioGRID) [PMID 31527615]; ESYT1 (IntAct/DIP/BioGRID) [PMID 22119785, 23791178, 27065097, 35271311]; ESYT3 (IntAct/DIP) [PMID 23791178, 27065097]; FAF2 (BioGRID) [PMID 26389662]; FAS (BioGRID) [PMID 34917906]; FBXO42 (BioGRID) [PMID 36129980]; FGD1 (IntAct/BioGRID) [PMID 26496610]; FKBP8 (BioGRID) [PMID 32877691]; FLOT1 (BioGRID) [PMID 34079125]; FLT4 (IntAct/BioGRID) [PMID 35384245]; FN1 (IntAct/BioGRID) [PMID 19738201]; FURIN (BioGRID) [PMID 33961781]; GJA1 (BioGRID) [PMID 34079125].
ESYT2 interacts with GJD3 (BioGRID) [PMID 34079125]; GP9 (BioGRID) [PMID 33961781]; GPR182 (BioGRID) [PMID 33961781]; GRWD1 (BioGRID) [PMID 29991511]; GSK3A (BioGRID) [PMID 36779422]; GSK3B (BioGRID) [PMID 36779422]; H4C1 (BioGRID) [PMID 30804502]; H4C11 (BioGRID) [PMID 30804502]; H4C12 (BioGRID) [PMID 30804502]; H4C13 (BioGRID) [PMID 30804502]; H4C14 (BioGRID) [PMID 30804502]; H4C15 (BioGRID) [PMID 30804502]; H4C16 (BioGRID) [PMID 30804502]; H4C2 (BioGRID) [PMID 30804502]; H4C3 (BioGRID) [PMID 30804502]; H4C4 (BioGRID) [PMID 30804502]; H4C5 (BioGRID) [PMID 30804502]; H4C6 (BioGRID) [PMID 30804502]; H4C8 (BioGRID) [PMID 30804502]; H4C9 (BioGRID) [PMID 30804502]; HNRNPL (BioGRID) [PMID 28611215]; HRAS (IntAct) [PMID 30194290]; HSCB (IntAct/BioGRID) [PMID 28380382]; HSD17B11 (BioGRID) [PMID 34079125]; HSD3B7 (BioGRID) [PMID 34079125].
ESYT2 interacts with HSPA8 (BioGRID) [PMID 32687490]; HULC (BioGRID) [PMID 32572027]; IGHM (BioGRID) [PMID 33961781]; IRF3 (IntAct/BioGRID) [PMID 25609649]; KCNK3 (IntAct) [PMID 36012204]; KLRB1 (BioGRID) [PMID 33961781]; KRAS (IntAct/BioGRID) [PMID 30194290, 30639242, 34079125]; KRT8 (BioGRID) [PMID 34079125]; LAMP1 (BioGRID) [PMID 34079125]; LAMP2 (BioGRID) [PMID 34079125]; LAMTOR1 (BioGRID) [PMID 34079125]; LMAN1 (BioGRID) [PMID 34079125]; LMBR1L (BioGRID) [PMID 31073040]; LNPK (BioGRID) [PMID 34079125]; LRRC59 (BioGRID) [PMID 34079125]; LYN (BioGRID) [PMID 34079125]; MAD2L2 (BioGRID) [PMID 30022168]; MAPK15 (IntAct/BioGRID) [PMID 23602568]; MARCKS (BioGRID) [PMID 34079125]; MOB3C (BioGRID) [PMID 37536630]; MPHOSPH8 (IntAct/BioGRID) [PMID 26496610]; NCSTN (IntAct/BioGRID) [PMID 26496610]; NIN (BioGRID) [PMID 28718761]; NIPAL1 (BioGRID) [PMID 33961781]; NKX2-1 (BioGRID) [PMID 28192407].
ESYT2 interacts with NOP56 (IntAct/BioGRID) [PMID 26496610]; NPC1 (BioGRID) [PMID 33144569]; NR2C2 (BioGRID) [PMID 30463901]; NRAS (IntAct/BioGRID) [PMID 30194290, 30639242]; NTRK1 (BioGRID) [PMID 25921289]; NUP155 (BioGRID) [PMID 34079125]; OCLN (BioGRID) [PMID 34079125]; OSBP (BioGRID) [PMID 35271311]; OSBPL8 (BioGRID) [PMID 33961781]; OTULINL (BioGRID) [PMID 31056421]; P2RY6 (IntAct/BioGRID) [PMID 30833792]; PAEP (IntAct/BioGRID) [PMID 26496610]; PANX1 (BioGRID) [PMID 34079125]; PCDHB3 (BioGRID) [PMID 33961781]; PEX3 (BioGRID) [PMID 34079125]; PFN1 (BioGRID) [PMID 34079125]; PHB1 (BioGRID) [PMID 27025967]; PLEKHA4 (BioGRID) [PMID 31091453]; POMK (IntAct/BioGRID) [PMID 32707033]; PPP1R15A (IntAct) [PMID 29109149]; PRKN (BioGRID) [PMID 35256949, 35509820]; PRNP (BioGRID) [PMID 36543142]; PTPN1 (BioGRID) [PMID 32877691]; RAB11A (BioGRID) [PMID 34079125]; RAB2A (BioGRID) [PMID 34079125].
ESYT2 interacts with RAB35 (BioGRID) [PMID 34079125]; RAB3B (BioGRID) [PMID 34079125]; RAB4A (BioGRID) [PMID 34079125]; RAB5A (BioGRID) [PMID 34079125]; RAB5C (BioGRID) [PMID 34079125]; RAB7A (BioGRID) [PMID 34432599]; RAB9A (BioGRID) [PMID 34079125]; RAC1 (BioGRID) [PMID 31871319]; RAC2 (BioGRID) [PMID 31871319]; RAC3 (BioGRID) [PMID 31871319]; REEP5 (BioGRID) [PMID 33961781, 34079125]; RHBDD1 (BioGRID) [PMID 31177093]; RHOA (BioGRID) [PMID 31871319]; RHOB (BioGRID) [PMID 31871319, 34079125]; RHOC (BioGRID) [PMID 31871319]; RHOD (BioGRID) [PMID 31871319]; RHOF (BioGRID) [PMID 31871319]; RHOG (BioGRID) [PMID 31871319]; RHOH (BioGRID) [PMID 31871319]; RHOJ (BioGRID) [PMID 31871319]; RHOQ (BioGRID) [PMID 31871319]; RHOT2 (BioGRID) [PMID 32877691]; RHOU (BioGRID) [PMID 31871319]; RIGI (BioGRID) [PMID 32513696]; RIPK4 (BioGRID) [PMID 26972000].
ESYT2 interacts with RMDN3 (BioGRID) [PMID 32877691]; RND2 (BioGRID) [PMID 31871319]; RNF113A (BioGRID) [PMID 35819319]; RNF31 (BioGRID) [PMID 27545878]; RNF4 (BioGRID) [PMID 29180619]; RPN1 (BioGRID) [PMID 34079125]; RPN2 (BioGRID) [PMID 34079125]; RRAS2 (BioGRID) [PMID 35271311]; RTN3 (BioGRID) [PMID 33961781]; RTN4 (BioGRID) [PMID 35271311]; RUFY1 (BioGRID) [PMID 36282215]; SEC61B (BioGRID) [PMID 34079125]; SEC62 (BioGRID) [PMID 32788342, 34079125]; SEC63 (BioGRID) [PMID 33957083]; SLC15A3 (IntAct/BioGRID) [PMID 30833792]; SLC15A4 (IntAct) [PMID 32433612]; SLC16A11 (IntAct) [PMID 28666119]; SLC25A17 (BioGRID) [PMID 22939629]; SLC25A46 (BioGRID) [PMID 32877691]; SLC2A4 (BioGRID/HPRD) [PMID 16396496]; SOX2 (BioGRID) [PMID 34732716]; SPACA1 (BioGRID) [PMID 33961781]; SPRTN (BioGRID) [PMID 33567341]; SSR1 (BioGRID) [PMID 34079125]; ST7 (BioGRID) [PMID 29395067].
ESYT2 interacts with STIM1 (BioGRID) [PMID 34079125]; STIP1 (BioGRID) [PMID 33239621]; STX4 (BioGRID) [PMID 34079125]; STX6 (BioGRID) [PMID 34079125]; STX7 (BioGRID) [PMID 34079125]; SYNE3 (BioGRID) [PMID 34079125]; SYVN1 (BioGRID) [PMID 31056421]; TBC1D32 (BioGRID) [PMID 32060556]; TIPARP (BioGRID) [PMID 35439318]; TMEM17 (IntAct/BioGRID) [PMID 26638075]; TMEM9 (BioGRID) [PMID 33961781]; TMPO (BioGRID) [PMID 34079125]; TMPRSS11B (BioGRID) [PMID 34709727]; TMT1A (BioGRID) [PMID 34079125]; TP53 (BioGRID) [PMID 32807901]; TRIM25 (BioGRID) [PMID 29117863]; TRIM67 (BioGRID) [PMID 36215168]; TUBA1A (IntAct/BioGRID) [PMID 29568061]; TUBA1C (IntAct/BioGRID) [PMID 26496610]; UBQLN1 (BioGRID) [PMID 28075048, 30442662]; UBQLN2 (BioGRID) [PMID 30442662]; UNC93B1 (IntAct/BioGRID) [PMID 30833792]; VAMP5 (IntAct/BioGRID) [PMID 30833792]; VAPA (BioGRID) [PMID 35271311]; VAPB (BioGRID) [PMID 35271311].
ESYT2 interacts with WWOX (BioGRID) [PMID 30619736]; YWHAB (BioGRID) [PMID 35271311]; YWHAG (IntAct/BioGRID) [PMID 35271311, 36931259]; YWHAH (IntAct/BioGRID) [PMID 36931259]; ZFPL1 (BioGRID) [PMID 34079125]; ZRANB1 (BioGRID) [PMID 35944360].
ESYT2 is in a complex with ESYT1 (CORUM) [PMID 23791178].